# E2F2

Organism: Homo sapiens
Source: Harmonizome dataset JASPAR Predicted Human Transcription Factor Targets 2025
Set type: transcription factor
Association: target gene-transcription factor associations predicted using known transcription factor binding site motifs
Measurement: association by computational motif search

E2F transcription factor 2. The protein encoded by this gene is a member of the E2F family of transcription factors. The E2F family plays a crucial role in the control of cell cycle and action of tumor suppressor proteins and is also a target of the transforming proteins of small DNA tumor viruses. The E2F proteins contain several evolutionally conserved domains found in most members of the family. These domains include a DNA binding domain, a dimerization domain which determines interaction with the differentiation regulated transcription factor proteins (DP), a transactivation domain enriched in acidic amino acids, and a tumor suppressor protein association domain which is embedded within the transactivation domain. This protein and another 2 members, E2F1 and E2F3, have an additional cyclin binding domain. This protein binds specifically to retinoblastoma protein pRB in a cell-cycle dependent manner, and it exhibits overall 46% amino acid identity to E2F1. [provided by RefSeq, Jul 2008] (NCBI Entrez Gene Database, 1870)

Genes (1232):
H4C15, H3C7, H2AC11, PRCD, CT45A8, PRR20E, H2AC12, CT45A7, AIDA, RBM39, EIF2A, TPGS1, ILF3, MED9, PMEPA1, DNAH3, ZIC1, ISY1-RAB43, CENPVL2, PTPRN2, LRRC42, CT45A10, SLC6A4, PSMB2, ITM2C,
H1-10, PPP2R5A, RRP1B, NPPC, TEX28, TKTL1, ESX1, ARPC5L, HIRIP3, APRT, MCL1, NPB, RASGRF1, FANCD2OS, SOX3, TMED7-TICAM2, PCDH10, PCOLCE2, MAGEF1, KRABD4, ZNF587B, PARP2, MTCH1, CENPVL3, NUDT19,
PPP1R12A, CFAP58, CDIN1, NLRP3, SPATA31F1, ACTN4, PNN, ABHD12, BRF1, PNISR, GALT, H2BC12, SIGMAR1, LUZP4, ALKBH2, POTEB3, ANKHD1, GART, IFT25, ZNF547, EXOSC1, ZDHHC16, RBM4, EEF2, GDNF,
MBNL3, INTS7, DTL, SON, COLGALT1, NTAQ1, KLC3, KLHL12, PXMP2, GRID2, PPP2CA, EEF1AKMT4-ECE2, DIDO1, DDX17, WTIP, RNF103-CHMP3, DDX56, ARL4C, ZNF510, AKR1B1, TAF9B, ZNF157, CELSR3, ZNF487, POTEJ,
OR4C5, ADRB3, AP4M1, ZNF677, PLXND1, ZNF79, BRD1, SYT10, NUCB1, MCM7, CDC25A, SLFN13, HP1BP3, REC8, PLK5, RPS27, MOGAT2, SNX31, ZBED1, TNS2, THSD8, ATIC, CCDC59, METTL25, LIPE,
RPL30, RBM14-RBM4, BCL11B, ANKRA2, H3Y2, THAP8, WDR62, CBR4, LDAH, ACSM5, SETDB1, KIAA1328, NPBWR2, OTUD7B, RPL35, SNX5, MGRN1, NKX2-4, PELP1, N4BP2L2, TRMT10C, CCDC13, ZNF875, WFDC3, DNTTIP1,
HACD3, IL3RA, PYHIN1, RBM15, EIF1AX, NME6, ALPK3, ARHGAP24, RIN3, TSPYL5, GSG1L, MANSC4, SLC25A44, NEK4, NUDT9, H2BC4, MDM4, CNBD2, MCM9, POLA2, NAA30, ENTPD7, NAF1, PARP3, CTSF,
GFPT1, PRIMA1, MPDU1, ZNF615, CENPS-CORT, SLC25A18, TXNDC11, SOX18, H2AC4, IFT140, CRAMP1, LAMC1, NGF, DZIP1, PET117, ZNF892, RCHY1, IRS2, FAM120C, CCAR1, COX7C, RAB27A, PIGB, SHROOM2, GBE1,
H2BC11, HACL2, LRCH1, SHE, PNPLA5, CPA4, DPYSL2, PNMA2, COX5A, SLC7A14, KCNH8, RAVER1, RPL36AL, FNDC10, SERBP1, OGT, ANO4, CREBZF, SYCP3, RBMX, MNS1, B3GNT7, SMIM32, SRRM5, TRIM5,
TSTD1, SULT4A1, USP49, BRIP1, LSM8, SUPT20HL2, TTC16, BRAT1, FAM174C, CLASP1, IMMP1L, ARL17B, NOP9, GINS1, HERC3, H1-2, SIKE1, VAMP7, TBC1D10A, MFSD8, KANK1, AS3MT, MCM6, PPAN-P2RY11, TMEM187,
CASP8AP2, CKM, SELENOH, ANKHD1-EIF4EBP3, COMMD4, PAN3, RNASEH2A, ACOT4, OPN1MW3, PPP2R2D, RPL23A, POLE2, IFT80, STYK1, RANGRF, LMAN1L, F2R, POLE, STK35, PSMA7, RNF5, ETS2, FKBPL, TUSC2, ZNF687,
POLR1D, PRSS56, CANX, UQCRC1, KANSL1, DYNC2I2, LRRC20, SRSF10, MUSK, TRDMT1, ATAD2, ARFGAP3, ZNF212, E2F7, DNAJC9, MED29, PAF1, COLEC12, SPICE1, CALR3, TELO2, SMCR8, JSRP1, IQCC, RPS15,
SOD1, SNAPC5, ELOF1, MED12, DUSP12, NPR1, ABCF1, DONSON, CT45A5, PTPRU, RPL28, ATP2C2, MT1E, SDHAF1, LETMD1, PXDN, ZNF688, SLC35G1, SLC25A14, BUB3, ZSCAN29, TXNL1, FAM32A, GGTLC1, ECT2,
SLC6A3, SIL1, ZNF518A, SGSM1, MED28, NUDT17, F11R, RPS17, AK8, CLPP, NMBR, VTA1, WDR18, TUBB, GTSF1, CTNND1, RAB5IF, LYRM7, E2F2, PCNA, CDS2, KHDRBS3, DUS3L, SMARCA2, GIPC3,
FMC1-LUC7L2, CCZ1B, MIIP, NAP1L1, PPIL1, CCDC194, FAM110A, DNAAF11, RBM12B, SAR1B, NSMCE4A, MAN2A1, RHBG, ESRP2, MRPL13, LVRN, EXOSC2, LPCAT4, LCE4A, MTHFD1L, NELFB, SLC2A5, HSPA14, MSANTD7, SF3B3,
HAT1, DPYSL3, COIL, NAB2, USP51, HCFC1, FZD9, SOX14, EXTL2, SLC30A7, ZIM2, PEG3, TTC9B, FOXO3, LTN1, RABEPK, NNAT, NOSIP, LRRC75B, JMJD7, JMJD7-PLA2G4B, SSTR5, RMND5A, TIGD3, CALM3,
SBDS, KANSL2, GALNT12, RNASEK, NRTN, PFN4, CMSS1, ZNF57, RPS4Y1, MCAT, LAMTOR4, DAND5, GLOD5, HSF2BP, DNAJC5, MSL2, OTC, RPGR, RPUSD2, NECTIN4, CT45A1, FBXO30, PABPN1, PPP4R2, CHD6,
AIFM2, ABCC1, CC2D2A, GSC, LCAT, DCP1B, KDM6A, ARFIP1, FBXL3, PRKN, TCIRG1, CCDC174, GYS1, RUVBL2, MAJIN, NR4A1AS, PHKA2, MIB2, EIF4A3, PRKDC, MCM4, QRFPR, RPL10L, NDUFAF7, SPIN2A,
OR10G6, CTDNEP1, STARD7, TOPBP1, PROC, MYBPC2, DDX60L, SNF8, MRPS34, PRXL2B, MSX2, LURAP1, ANXA2R, MICB, GZMK, GARIN4, RBM23, SLC25A2, SFXN3, PCOLCE, SPTBN4, BLVRB, MUCL3, SPATS2, LPAR1,
REV3L, PEX10, GPR155, LUC7L2, PKN1, OXR1, ZNF706, PLSCR1, SORBS3, SLC12A1, MLNR, ZNF880, CDKN2AIP, KRI1, NRP1, NKX2-1, CSRP3, AKIRIN2, ARIH2, SAFB, RBM5, NUP205, SLC39A3, TAFA5, SCNN1D,
RBM28, CLCN6, ANKRD63, TTLL6, TTLL1, NCAPH2, PCDHA4, RORA, NFATC3, RCN3, PCDHB16, MLXIPL, ATXN2L, ZNG1A, FCHO1, SIRPB2, KLHL42, QARS1, FAM174B, TCP11L1, TSPYL1, ERCC4, THEM5, PFAS, SLC26A7,
BPNT1, EIF2S1, LEKR1, DDTL, NEFL, NPIPA2, TRIM26, ZC3H7A, SLC5A6, TRIM23, MAPK1IP1L, KIF21B, HTRA2, HSPA5, CNNM2, GTPBP10, FTH1, BLTP3B, IDH3G, EDEM2, METTL21A, CDK5RAP2, SCAPER, GUSB, POLA1,
PSMD4, ROGDI, BCL2L1, MECR, PRRC2A, COQ5, MORC3, LTB4R, CIDEB, CFAP119, ZDHHC20, RRS1, ARHGEF39, ZNF613, ZNF597, MAPK8IP1, DRAM1, PPY, HPSE, LAS1L, MAPK1, PTN, NQO2, HDGFL2, ANKRD18A,
UBAP1, CDC34, FEZF1, PGK2, ZNF585A, TSPAN31, TMEM201, YIPF1, SAMM50, CRY1, HSPBAP1, MOGAT1, POLR1A, FAR2, PSMD2, UGT1A1, ZNF160, NFIL3, SST, FSTL1, SLC25A41, TMEM268, NDUFS6, MRPL36, LAPTM4A,
PITRM1, ZNF630, F3, PGPEP1, EIF4B, RHPN2, GPR78, TTC12, SHCBP1, INPP5F, PRPH2, GRM8, CCDC97, ARNT2, DPF2, TBX6, SLC25A21, GPHRA, AGFG1, TRPM7, FBXO5, GPHA2, RBMY1D, FCGR2A, UBE2V2,
CAMK1, TMEM150A, POC1A, PSMG3, DNAJC30, BUD23, FBXW4, BOLL, FHIP2B, CHLSN, COG8, NIBAN2, SLC30A4, CDK1, TAGLN, DHX9, EIF5A2, MATN2, TECPR1, ZNF689, TAC4, CCM2, RNPS1, ZNF598, GSDMB,
SPPL2A, IL12B, SCMH1, PIK3AP1, DPEP3, AADAT, NPTN, KIF20B, OSGIN2, KL, RAB5A, EFHB, GSK3A, SLC60A2, ASPRV1, CMPK2, MORF4L2, TATDN2, AP1S1, GOLGA8B, MESP1, SEMA5B, CCDC116, GDA, PARVA,
PRPF38B, ZNF653, INO80E, DHRS11, TMEM237, ZNF738, AZU1, RBMXL1, HELT, RPS20, LINGO3, ATP1B4, LIPT2, TXN2, SAR1A, TIE1, TCEA2, KIRREL3, ZNF207, KMT2E, ATAD3A, CNOT3, UTP25, ASAH1, DHX36,
RHEB, FLAD1, MAPRE2, CDT1, DDX52, SNRPE, RPL8, FLII, SPART, ZNF257, ZNF524, POFUT3, MTMR10, MOCS2, SNX20, ZBTB25, ATOH1, SLC6A16, HPCAL4, HSF5, P3R3URF, LNCEGFL7OS, LDB2, AMZ2, TFRC,
GOPC, RPS11, USP4, EXOC7, SMAD2, CXCR4, SDR42E1, ZNF805, RHBDF2, PRKACB, RWDD3, ACP5, TAF1L, KAT14, LAP3, VSIG2, TACO1, DSEL, IER3, CWH43, EIF5AL1, ZBTB6, AOPEP, LY6K, CCDC200,
PEAR1, FBXL2, GNA11, ECHDC3, TDRD10, LNPEP, NUTM1, NOP10, TIGD4, DPM1, TMEM116, PCDHGB7, MARCKSL1, ISX, PEF1, CSTB, DERL3, PSMB9, PSMB8, CDKN2A, PSMB10, AOX1, GOLGA8S, GOLGA8F, CDK3,
RNF17, H2AC14, H2BC14, SPACA1, KCNH6, DUT, PDE8B, ANXA7, ELL, ARID4A, RPP25, UBE4B, DCAF12, JPH1, EGF, SYCE2, DNAAF9, HCFC1R1, LMO7, HAMP, DYNC1LI2, CCDC93, TBC1D10C, GDPD3, PGP,
DCLRE1A, NHLRC2, LOC102724023, MCM10, ZNF552, IQSEC1, MAP7D1, TM6SF1, CLDN34, BCAP29, PPP1R8, SCO2, RFX7, RNF216, GPR143, ZNF814, VDAC2, MAP4K5, GBX2, SGK3, RCOR1, RXRB, PRDX3, MGAT4A, SAP30L,
L3MBTL2, WDR27, DEFB127, CDK18, SH2D6, MARCKS, TLL2, TUBGCP5, SLC22A4, FHDC1, PRNP, DAAM2-AS1, TM2D1, RPS19, ASXL1, NAA11, CCDC51, TMA7, SNRPC, TMEM42, PRMT1, ONECUT1, DSC3, SLC9A2, SPMAP1,
FSIP1, IRX3, PPP2CB, WWOX, APBA1, OR52N2, HRURF, AP5Z1, FBXW7, SMIM10L2B, PDGFB, CHERP, KIF14, IHH, MDFIC, PDCD11, ATP5MK, SEPHS1, TFDP2, SLC2A1, NFYC, ZFR2, VAX2, KIAA1143, ERBB2,
NPY2R, NXT1, CIMAP3, NOVA2, CPEB2, PACSIN1, ASXL2, HERC5, NOL10, ARMC8, FEM1B, EPB41L4B, ZNF778, CLSTN2, H2BC3, DRD5, ZNF622, CABP7, HNRNPD, KIAA1671, HOXB2, ADAMTS2, NSUN4, KLKB1, DNAJA1,
APTX, CTDP1, PEMT, TMEM59L, CDH23, SLCO4A1, STK39, OR56A3, LRRK1, H2AZ2, WAS, TCAF2, INHBB, CSP2, ORM2, SEC22A, TMEM238, SLC35B1, FECH, OR2AG1, TPGS2, CRLF1, MDP1, ERBB4, SS18,
GOLGA8M, CEP43, DRAM2, WDR45, RHOD, ZFP14, AXDND1, RNF141, ZGPAT, BIRC7, KIF2B, SFMBT1, DHX40, ATP6V0E1, PABIR2, DUSP2, GLDC, SAC3D1, MAP3K8, DNAH2, MAD2L1BP, FOXL2NB, FOXL2, FBF1, ZNF749,
PTDSS2, YIPF7, MYO9B, HAUS8, IFFO2, GADD45GIP1, NFYB, AZIN2, WDR70, BMP15, RALGAPA2, BARHL1, PADI3, TSLP, HSPE1-MOB4, INTS12, DHRS1, RNF167, PIP5KL1, PPP1R37, ZNF830, ENTREP1, ZNF154, ELP4, NR0B1,
LHX3, ADAMTSL3, ZNF845, ZBTB35, TMX1, UNG, FAM228A, SYVN1, PRRC1, SART3, IDI1, WDR37, QPRT, CDCA7, RNF26, PDS5A, AGPAT1, OTOP2, USH1G, CCDC184, TIMM44, ABHD8, PTGFR, LOC100288966, EPB41L5,
H2BC18, MRPL15, IMP4, VMA22, SRSF3, TNFRSF10A, KIF18B, CHRM4, ZNF236, TP53, SHLD1, FBXW8, CTHRC1, CCDC166, NDUFB3, RD3L, NOXO1, JPT2, CFLAR, SLC25A37, MYRF, ARPC1B, CRIPTO3, RPP14, HTD2,
PPP1R9B, GJD2, VAV1, CLPTM1, E4F1, SNU13, HAUS2, NR2C1, LRRC57, NUDT16L1, E2F1, PTPRA, PYCR2, CSNK2B, VIM, GPHN, DDX18, SLC25A15, SELENOW, POTEA, SUV39H2, DISP1, FMO4, ACP4, PRKAB2,
HIF1A, GFAP, SPPL2B, LSM7, OAZ1, TMEM62, CPA2, CCDC25, HNF1A, VAMP1, GJB1, MMAB, BNIP3, PCGF6, FAABTP, GGA3, DDA1, CCT4, COMMD1, TOP3A, KRT38, SNX32, KCNN2, POLR1B, SLC1A1,
NFATC2IP, ADGRG3, RPL14, MFAP1, STXBP5L, MCCC1, INSM1, MIS12, DERL2, NENF, SLFN11, THRB, ALAD, USP6, GTSF1L, MSH3, DHFR, BMP1, LAD1, MUL1, PDHX, HOXA13, DOLPP1, FFAR2, DDX46,
SETD1A, CKAP2, AASDH, DALRD3, FIRRM, PNMA6E, ZNF12, DGKH, NXN, ZAR1L, NGDN, NME1, HHIPL1, NUP155, GABARAP, FCHO2, ITGA6, LRRC37A3, YWHAH, PRAME, SRSF5, TYW1, USP9X, KIAA1217, EMC8,
DOC2A, CDKL4, SPMAP2L, CUX1, PASD1, GRIK3, ANP32E, PDZD2, OR13C8, OTUD1, CPT1C, LCN12, SPATA31H1, MND1, MCM5, PMF1-BGLAP, RAI1, PDCD2L, OSCAR, NDUFA3, SRP54, WBP2, NUDT15, CCDC47, CHPF,
TMEM198, MRPL19, SRSF1, RFXAP, SPATA45, GATAD2A, TLE4, MON2, MCIDAS, HNRNPAB, PAIP2, RALGAPB, VPS37A, CD180, SBF2, ZNF718, DNAI2, MEOX1, TIMELESS, PPP2R3B, ZAR1, CDC6, MTFMT, TRIM2, BTBD18,
BASP1, HRAS, MAZ, OR2H1, OR11A1, CDK12, SLCO4C1, RBM46, OGDH, TUBB8, TUBB8B, AKAP8L, FAM50B, RPL37A, PRDM10, FAM47E-STBD1, COL16A1, SUMO2, MAP2K6, C8A, CMYA5, MCU, RAMP2, ZBTB45, TMED2,
TBPL1, TUBG1, RETREG3, COX17, CACNB2, MARCHF2, VDAC3, KCNJ3, SLC16A4, ATP13A4, CDADC1, CALM2, ESRP1, LHFPL3, DNAJB5, OLIG2, CYP4F22, MTFP1, ARHGEF5, TSHR, DEDD2, B3GALT4, HDAC11, IRAK4, PUS7L,
RBM24, TPR, ODR4, ZRSR2, PLK3, USP48, GNPDA2

Link: https://ncbi.nlm.nih.gov/gene/1870
